Structure: face (part 1 of 2)
Species: Mus musculus
Database: Alliance of Genome Resources curated wild-type expression
Identifier: EMAPA:32763
Parent terms: part of head
Child terms with annotated genes: naso-lacrimal groove (48); naso-lacrimal duct (51); facial muscle (70); snout (17); face mesenchyme (288); lacrimal apparatus (87); face skin (40); cheek (7); facial prominence (2439)
Aspect: anatomical structure
Further genes annotated only to more specific terms: 1848

Genes expressed here (982):
- Pitx2: (TS20, immunohistochemistry) PMID:33905720; (TS22, RNA in situ) PMID:14681479
- Camk2g: (TS22, RNA in situ) PMID:14681479
- Pak1ip1 (PAK1 interacting protein 1): (TS15, RNA in situ) PMID:23935987; (TS17, RNA in situ) PMID:23935987
- Hdc: (TS22, RNA in situ) PMID:14681479
- Plpp3: (TS22, RNA in situ) PMID:14681479
- Isl1: (TS22, RNA in situ) PMID:14681479
- Klf2: (TS22, RNA in situ) PMID:14681479
- Trip13: (TS22, RNA in situ) PMID:14681479
- Uqcrc1: (TS22, RNA in situ) PMID:14681479
- Tgtp2 (T cell specific GTPase 2): (TS22, RNA in situ) PMID:14681479
- Gm1123: (TS23, RT-PCR) PMID:24565867
- Fzd1 (frizzled class receptor 1): (TS22, RNA in situ) PMID:14681479
- Nr2f6: (TS22, RNA in situ) PMID:14681479
- Mxd1: (TS22, RNA in situ) PMID:14681479
- Acadm: (TS22, RNA in situ) PMID:14681479
- Ube2g2 (ubiquitin-conjugating enzyme E2G 2): (TS22, RNA in situ) PMID:14681479
- Svop: (TS22, RNA in situ) PMID:14681479
- Gmppb: (TS22, RNA in situ) PMID:14681479
- Wnt5a: (TS18, RNA in situ) PMID:33141892; (TS22, RNA in situ) PMID:14681479
- Slc39a14: (TS22, RNA in situ) PMID:14681479
- Pde3b: (TS22, RNA in situ) PMID:14681479
- Pofut2: (TS22, RNA in situ) PMID:14681479
- Ptch2: (TS24, RT-PCR) PMID:34979374; (TS22, RNA in situ) PMID:34979374; 5 more
- Tle3: (TS22, RNA in situ) PMID:14681479
- Rnf11: (TS22, RNA in situ) PMID:14681479
- Maz: (TS22, RNA in situ) PMID:29432158
- Mir666: (TS20, RNA in situ) PMID:27471470
- Cry2: (TS22, RNA in situ) PMID:14681479
- Lpar5: (TS20, RNA in situ) PMID:18924241
- Rad54b: (TS22, RNA in situ) PMID:14681479
- Cdh1: (TS22, RNA in situ) PMID:14681479
- Ppp2ca: (TS22, RNA in situ) PMID:14681479
- Qdpr: (TS22, RNA in situ) PMID:14681479
- Ubr4: (TS22, RNA in situ) PMID:14681479
- Pax6: (TS22, RNA in situ) PMID:17953485
- Neurog1: (TS22, RNA in situ) PMID:17953485
- Stmn4: (TS22, RNA in situ) PMID:14681479
- Pou3f4: (TS22, RNA in situ) PMID:17953485; (TS22, RNA in situ) PMID:14681479
- Ube3c (ubiquitin protein ligase E3C): (TS22, RNA in situ) PMID:14681479
- Pdhb: (TS22, RNA in situ) PMID:14681479
- Atp5pf: (TS22, RNA in situ) PMID:14681479
- Fzd8: (TS22, RNA in situ) PMID:17953485; (TS22, RNA in situ) PMID:14681479
- Apobec3 (apolipoprotein B mRNA editing enzyme, catalytic polypeptide 3): (TS22, RNA in situ) PMID:14681479
- Lrig1: (TS22, RNA in situ) PMID:14681479
- Csrp1 (cysteine and glycine-rich protein 1): (TS22, RNA in situ) PMID:14681479
- Adamts5: (TS22, RNA in situ) PMID:14681479
- Gata2: (TS22, RNA in situ) PMID:14681479
- Ntan1: (TS22, RNA in situ) PMID:14681479
- Wnt16: (TS22, RNA in situ) PMID:14681479
- Kitl: (TS22, RNA in situ) PMID:14681479
- Pfkm: (TS22, RNA in situ) PMID:14681479
- Scd2: (TS22, RNA in situ) PMID:14681479
- Ccn3: (TS22, RNA in situ) PMID:14681479
- Tnrc6a: (TS22, RNA in situ) PMID:14681479
- Alx3: (TS22, RNA in situ) PMID:14681479; (TS21, RNA in situ) PMID:41253813
- Map2k6: (TS22, RNA in situ) PMID:14681479
- Cnbp: (TS19, RNA in situ) PMID:12706888
- Kmt2d: (TS28, RNA in situ) PMID:31228576
- Nek6: (TS22, RNA in situ) PMID:14681479
- Calm3 (calmodulin 3): (TS22, RNA in situ) PMID:14681479
- Golga4: (TS22, RNA in situ) PMID:14681479
- Hand1: (TS22, RNA in situ) PMID:14681479
- Kif4: (TS22, RNA in situ) PMID:14681479
- Arid1b: (TS22, RNA in situ) PMID:14681479
- Cdk5: (TS22, RNA in situ) PMID:14681479
- Rcan1: (TS22, RNA in situ) PMID:14681479
- Chrnd (cholinergic receptor, nicotinic, delta polypeptide): (TS18, RT-PCR) PMID:12012784
- Kcnj15 (potassium inwardly-rectifying channel, subfamily J, member 15): (TS22, RNA in situ) PMID:14681479
- Efnb1 (ephrin B1): (TS22, RNA in situ) PMID:14681479
- Lancl1: (TS22, RNA in situ) PMID:14681479
- Alg2: (TS22, RNA in situ) PMID:14681479
- Tcf7l2: (TS22, RNA in situ) PMID:14681479; (TS22, RNA in situ) PMID:17953485
- Pdha1: (TS22, RNA in situ) PMID:14681479
- S100b: (TS22, RNA in situ) PMID:14681479
- Manba: (TS22, RNA in situ) PMID:14681479
- Jam2: (TS22, RNA in situ) PMID:14681479
- Rnf128: (TS22, RNA in situ) PMID:14681479
- Chst2: (TS22, RNA in situ) PMID:14681479
- Cdkn1a: (TS22, RNA in situ) PMID:14681479
- Ascl2: (TS22, RNA in situ) PMID:14681479
- Dlx1: (TS22, RNA in situ) PMID:14681479
- Mki67 (antigen identified by monoclonal antibody Ki 67): (TS22, RNA in situ) PMID:14681479
- Actc1: (TS22, RNA in situ) PMID:14681479
- Zfp503: (TS22, RNA in situ) PMID:14681479
- Kifc5b: (TS22, RNA in situ) PMID:14681479
- Plau: (TS22, RNA in situ) PMID:14681479
- Cdh8: (TS22, RNA in situ) PMID:17953485; (TS22, RNA in situ) PMID:14681479
- Col6a1: (TS22, RNA in situ) PMID:14681479
- Tenm2: (TS22, RNA in situ) PMID:17953485; (TS22, RNA in situ) PMID:14681479
- Prkca: (TS22, RNA in situ) PMID:14681479
- Mdh2: (TS22, RNA in situ) PMID:14681479
- Bambi: (TS22, RNA in situ) PMID:14681479
- Hsd17b10: (TS22, RNA in situ) PMID:14681479
- Cryzl1: (TS22, RNA in situ) PMID:14681479
- Eno1: (TS22, RNA in situ) PMID:14681479
- Gcat: (TS22, RNA in situ) PMID:14681479
- Chst15: (TS22, RNA in situ) PMID:14681479
- Crls1: (TS22, RNA in situ) PMID:14681479
- Tango2: (TS23, RNA in situ) PMID:8268909
- Ccnl2: (TS22, RNA in situ) PMID:14681479
- Atp6v1a (ATPase, H+ transporting, lysosomal V1 subunit A): (TS22, RNA in situ) PMID:14681479
- Dmrta2 (doublesex and mab-3 related transcription factor like family A2): (TS22, RNA in situ) PMID:14681479
- Pcdh9: (TS22, RNA in situ) PMID:14681479
- Ap2b1: (TS22, RNA in situ) PMID:14681479
- Pgk1: (TS22, RNA in situ) PMID:14681479
- Cpxm1: (TS22, RNA in situ) PMID:14681479
- Gli2: (TS20, RT-PCR) PMID:22178118; (TS20, RNA in situ) PMID:22178118; 8 more
- Lzts2: (TS20, RNA in situ) PMID:21949185; (TS19, RNA in situ) PMID:21949185
- Ano1: (TS22, RNA in situ) PMID:14681479
- P3h4: (TS22, RNA in situ) PMID:14681479
- Cdkn1c: (TS22, RNA in situ) PMID:14681479
- Npr2: (TS22, RNA in situ) PMID:14681479
- Sox11: (TS19, RNA in situ) PMID:9632656; (TS22, RNA in situ) PMID:14681479; 1 more
- Idh3a: (TS22, RNA in situ) PMID:14681479
- Tgfbr2: (TS23, RNA in situ) PMID:8541216
- Prmt2: (TS22, RNA in situ) PMID:14681479
- Ifit1: (TS22, RNA in situ) PMID:14681479
- Cdh13: (TS22, RNA in situ) PMID:14681479; (TS22, RNA in situ) PMID:17953485
- Ppox: (TS22, RNA in situ) PMID:14681479
- Mir130a: (TS20, RNA in situ) PMID:27471470
- Pak1: (TS22, RNA in situ) PMID:14681479
- Nsd2: (TS21, RNA in situ) PMID:9618163
- Got2: (TS22, RNA in situ) PMID:14681479
- Cnih2 (cornichon family AMPA receptor auxiliary protein 2): (TS22, RNA in situ) PMID:14681479
- Nkx2-1: (TS22, RNA in situ) PMID:14681479
- Aldh7a1: (TS22, RNA in situ) PMID:14681479
- Eno3: (TS22, RNA in situ) PMID:14681479
- Ebf1: (TS22, RNA in situ) PMID:14681479
- Rnaset2b (ribonuclease T2B): (TS22, RNA in situ) PMID:14681479
- Pou3f3: (TS22, RNA in situ) PMID:14681479
- Cdh19: (TS22, RNA in situ) PMID:14681479
- Plcd3 (phospholipase C, delta 3): (TS22, RNA in situ) PMID:14681479
- Crabp1: (TS22, RNA in situ) PMID:14681479; (TS17, RNA in situ) PMID:9649553; 1 more
- Foxj2 (forkhead box J2): (TS22, RNA in situ) PMID:14681479
- Anpep: (TS22, RNA in situ) PMID:14681479
- Slc26a2: (TS22, RNA in situ) PMID:26077908
- Optn: (TS22, RNA in situ) PMID:14681479; (TS22, RNA in situ) PMID:17953485
- Otx2: (TS22, RNA in situ) PMID:14681479
- Lhx3: (TS22, RNA in situ) PMID:14681479
- Tenm1: (TS22, RNA in situ) PMID:14681479
- Dkk3: (TS22, RNA in situ) PMID:14681479
- Pde5a: (TS22, RNA in situ) PMID:14681479
- Srebf1: (TS22, RNA in situ) PMID:14681479
- Map3k14: (TS22, RNA in situ) PMID:14681479
- Bdh1: (TS22, RNA in situ) PMID:14681479
- Nfib: (TS22, RNA in situ) PMID:14681479
- Gabpa: (TS22, RNA in situ) PMID:14681479
- Pafah1b2: (TS22, RNA in situ) PMID:14681479
- Gstm5: (TS22, RNA in situ) PMID:14681479
- Homer1: (TS22, RNA in situ) PMID:14681479
- Fgf18: (TS22, RNA in situ) PMID:14681479
- Igfbp2: (TS22, RNA in situ) PMID:10926090
- Dkk2: (TS22, RNA in situ) PMID:14681479
- Trerf1: (TS23, RNA in situ) PMID:12556907
- Slfn3: (TS22, RNA in situ) PMID:14681479
- Lef1: (TS22, RNA in situ) PMID:14681479; (TS15, RNA in situ) PMID:16892173
- Plcz1: (TS22, RNA in situ) PMID:14681479
- Pla2g4e: (TS22, RNA in situ) PMID:14681479
- Pfkl: (TS22, RNA in situ) PMID:14681479
- Tkt: (TS22, RNA in situ) PMID:14681479
- Prr23a2: (TS23, RT-PCR) PMID:24565867
- Fgf21 (fibroblast growth factor 21): (TS22, RNA in situ) PMID:14681479
- Dusp1: (TS22, RNA in situ) PMID:14681479
- Papola (poly (A) polymerase alpha): (TS22, RNA in situ) PMID:14681479
- Vim (vimentin): (TS23, RNA in situ) PMID:7720210; (TS22, RNA in situ) PMID:14681479
- Son: (TS22, RNA in situ) PMID:14681479
- Elk1: (TS22, RNA in situ) PMID:14681479
- Cyp26a1: (TS22, RNA in situ) PMID:14681479
- Grb10: (TS20, knock-in reporter) PMID:12829789
- Pisd: (TS22, RNA in situ) PMID:14681479
- Vdr (vitamin D (1,25-dihydroxyvitamin D3) receptor): (TS22, RNA in situ) PMID:14681479
- Jun: (TS22, RNA in situ) PMID:14681479
- G3bp1: (TS22, RNA in situ) PMID:14681479
- Ephb2: (TS22, RNA in situ) PMID:14681479
- Sucla2: (TS22, RNA in situ) PMID:14681479
- Nkx2-4: (TS22, RNA in situ) PMID:14681479
- Bub1: (TS22, RNA in situ) PMID:14681479
- Chrnb2 (cholinergic receptor nicotinic beta 2 subunit): (TS22, RNA in situ) PMID:14681479
- Pkia (protein kinase inhibitor, alpha): (TS22, RNA in situ) PMID:14681479
- Aldh1a2: (TS22, RNA in situ) PMID:14681479
- Tubb4a: (TS22, RNA in situ) PMID:14681479
- Prune2: (TS22, RNA in situ) PMID:14681479
- Hap1: (TS22, RNA in situ) PMID:14681479
- Gucy1a1: (TS22, RNA in situ) PMID:14681479
- Lhx8: (TS22, RNA in situ) PMID:14681479
- Aco1: (TS22, RNA in situ) PMID:14681479
- Nudt21: (TS22, RNA in situ) PMID:14681479
- Gapdh: (TS22, RNA in situ) PMID:14681479
- Dkk1: (TS20, RNA in situ) PMID:20144607; (TS21, RT-PCR) PMID:36789910; 1 more
- Pex14: (TS22, RNA in situ) PMID:14681479
- Efnb3: (TS22, RNA in situ) PMID:14681479; (TS22, RNA in situ) PMID:17953485
- Tab2 (TGF-beta activated kinase 1/MAP3K7 binding protein 2): (TS22, RNA in situ) PMID:14681479
- Lrp1: (TS23, RNA in situ) PMID:7514554
- Hoxa2: (TS22, RNA in situ) PMID:14681479
- Otx1: (TS22, RNA in situ) PMID:17953485; (TS22, RNA in situ) PMID:14681479; 1 more
- Calm2: (TS22, RNA in situ) PMID:14681479
- Tmem131l: (TS22, RNA in situ) PMID:14681479; (TS22, RNA in situ) PMID:17953485
- Prdx1: (TS22, RNA in situ) PMID:14681479
- Nfia: (TS22, RNA in situ) PMID:14681479
- Runx2: (TS22, RNA in situ) PMID:14681479
- Notch1: (TS17, RNA in situ) PMID:29073101
- Tacr1: (TS22, RNA in situ) PMID:14681479
- Tmeff1: (TS22, RNA in situ) PMID:14681479
- Smad1: (TS22, RNA in situ) PMID:14681479
- Dlx5: (TS22, RNA in situ) PMID:14681479
- Arhgap11a (Rho GTPase activating protein 11A): (TS22, RNA in situ) PMID:14681479
- Serpinf1: (TS22, RNA in situ) PMID:14681479
- Ddx5: (TS22, RNA in situ) PMID:14681479
- Sox5 (SRY (sex determining region Y)-box 5): (TS22, RNA in situ) PMID:14681479
- Ets1: (TS22, RNA in situ) PMID:14681479
- Tle1 (transducin-like enhancer of split 1): (TS22, RNA in situ) PMID:14681479
- Pld3: (TS22, RNA in situ) PMID:14681479
- Wnk1: (TS22, RNA in situ) PMID:14681479
- Id3: (TS21, RNA in situ) PMID:7655079
- 9130024F11Rik: (TS22, RNA in situ) PMID:14681479; (TS22, RNA in situ) PMID:17953485
- Bub1b: (TS22, RNA in situ) PMID:14681479
- Chkb: (TS22, RNA in situ) PMID:14681479
- Inpp5a: (TS22, RNA in situ) PMID:14681479
- Pitx1: (TS22, RNA in situ) PMID:14681479
- Pde7a: (TS22, RNA in situ) PMID:14681479
- Man2b1: (TS22, RNA in situ) PMID:14681479
- Ywhae: (TS22, RNA in situ) PMID:14681479
- Prr23a4 (proline rich 23A, member 4): (TS23, RT-PCR) PMID:24565867
- Sfrp4: (TS22, RNA in situ) PMID:14681479
- Tecpr1: (TS22, RNA in situ) PMID:17953485
- Pln: (TS22, RNA in situ) PMID:14681479
- Negr1: (TS22, RNA in situ) PMID:14681479
- Fzd6: (TS22, RNA in situ) PMID:14681479
- Pde4b: (TS22, RNA in situ) PMID:14681479
- Rasgrf1: (TS22, RNA in situ) PMID:14681479; (TS22, RNA in situ) PMID:17953485
- Gart: (TS22, RNA in situ) PMID:14681479
- Lta4h: (TS22, RNA in situ) PMID:14681479
- Tmem50b: (TS22, RNA in situ) PMID:14681479
- Ror2 (receptor tyrosine kinase-like orphan receptor 2): (TS22, RNA in situ) PMID:14745966
- Ephb6 (Eph receptor B6): (TS22, RNA in situ) PMID:14681479
- Auts2: (TS22, RNA in situ) PMID:14681479
- Gja1: (TS22, RNA in situ) PMID:14681479
- Cpz: (TS22, RNA in situ) PMID:14681479
- Tbk1: (TS22, RNA in situ) PMID:14681479
- Ifit3: (TS22, RNA in situ) PMID:14681479
- Sv2b: (TS22, RNA in situ) PMID:14681479
- Cnot6: (TS22, RNA in situ) PMID:14681479
- Smim11 (small integral membrane protein 11): (TS22, RNA in situ) PMID:14681479
- Iigp1: (TS22, RNA in situ) PMID:14681479
- Dipk2a: (TS20, RT-PCR) PMID:18651652; (TS20, RNA in situ) PMID:18651652
- Etv5: (TS20, knock-in reporter) PMID:30923534; (TS22, knock-in reporter) PMID:30923534
- Entpd3: (TS22, RNA in situ) PMID:14681479
- Adamts1: (TS22, RNA in situ) PMID:14681479
- Erg: (TS22, RNA in situ) PMID:14681479
- Glud1 (glutamate dehydrogenase 1): (TS22, RNA in situ) PMID:14681479
- Asl: (TS22, RNA in situ) PMID:14681479
- Nudc: (TS22, RNA in situ) PMID:14681479
- Ngfr: (TS22, RNA in situ) PMID:14681479
- Sox9: (TS22, RNA in situ) PMID:14681479
- Nuf2 (NUF2, NDC80 kinetochore complex component): (TS22, RNA in situ) PMID:14681479
- Ptn: (TS22, immunohistochemistry) PMID:7867507
- Adcy1: (TS22, RNA in situ) PMID:14681479
- Rps6ka2: (TS22, RNA in situ) PMID:14681479
- Actr10: (TS22, RNA in situ) PMID:14681479
- Cpne4: (TS20, RNA in situ) PMID:41253813
- Pik3cb: (TS23, RT-PCR) PMID:24565867
- Galnt18: (TS22, RNA in situ) PMID:14681479
- Ntf3: (TS22, RNA in situ) PMID:14681479
- Tle5: (TS22, RNA in situ) PMID:14681479
- Gys1: (TS22, RNA in situ) PMID:14681479
- Id1: (TS21, RNA in situ) PMID:1361374
- Sdhb: (TS22, RNA in situ) PMID:14681479
- Pcdh17: (TS22, RNA in situ) PMID:14681479
- Fgf10: (TS18, RNA in situ) PMID:33141892; (TS22, RNA in situ) PMID:14681479
- Oat: (TS22, RNA in situ) PMID:14681479
- Nefm: (TS20, immunohistochemistry) PMID:9331345
- Chd2 (chromodomain helicase DNA binding protein 2): (TS23, knock-in reporter) PMID:18386809; (TS22, RNA in situ) PMID:14681479
- Dpf2: (TS22, RNA in situ) PMID:14681479
- E2f4: (TS22, RNA in situ) PMID:14681479
- Dlx6: (TS22, RNA in situ) PMID:14681479
- Sfrp5: (TS22, RNA in situ) PMID:14681479
- Mkks: (TS21, knock-in reporter) PMID:16170314
- Cars1 (cysteinyl-tRNA synthetase 1): (TS22, RNA in situ) PMID:14681479
- Rorb: (TS22, RNA in situ) PMID:14681479; (TS22, RNA in situ) PMID:17953485
- Fgf7: (TS22, RNA in situ) PMID:16123981; (TS22, RNA in situ) PMID:14681479
- Qrfprl: (TS22, RNA in situ) PMID:14681479
- Cd81: (TS22, RNA in situ) PMID:14681479
- Gjb2 (gap junction protein, beta 2): (TS22, RNA in situ) PMID:14681479
- Foxl2: (TS23, RT-PCR) PMID:24565867
- Snhg8: (TS22, RNA in situ) PMID:14681479
- Ywhah: (TS22, RNA in situ) PMID:14681479
- Guk1: (TS22, RNA in situ) PMID:14681479
- Ca15: (TS22, RNA in situ) PMID:14681479
- Crat: (TS22, RNA in situ) PMID:14681479
- Fzd7: (TS22, RNA in situ) PMID:14681479
- Tcf7: (TS22, RNA in situ) PMID:14681479
- Lhx9: (TS22, RNA in situ) PMID:14681479; (TS22, RNA in situ) PMID:17953485
- Pde9a: (TS22, RNA in situ) PMID:14681479
- Slc38a10: (TS22, RNA in situ) PMID:14681479
- Tenm3: (TS22, RNA in situ) PMID:14681479
- Bdnf: (TS22, RNA in situ) PMID:14681479; (TS22, RNA in situ) PMID:17953485
- Pde2a: (TS22, RNA in situ) PMID:14681479
- Aadac: (TS22, RNA in situ) PMID:14681479
- Vldlr: (TS22, RNA in situ) PMID:14681479
- Pls3: (TS20, RNA in situ) PMID:37751738
- Cxcl12: (TS22, RNA in situ) PMID:14681479
- Sst: (TS22, RNA in situ) PMID:17953485; (TS22, RNA in situ) PMID:14681479
- Ak3: (TS22, RNA in situ) PMID:14681479
- Pmel: (TS22, RNA in situ) PMID:14681479
- Apoe: (TS22, RNA in situ) PMID:14681479
- Sdhd: (TS22, RNA in situ) PMID:14681479
- Dkk4: (TS22, RNA in situ) PMID:14681479
- Adcy2: (TS22, RNA in situ) PMID:14681479
- Efna1: (TS22, RNA in situ) PMID:14681479
- Pip4k2a: (TS22, RNA in situ) PMID:14681479
- Slc5a3: (TS22, RNA in situ) PMID:14681479
- Sema5a: (TS22, RNA in situ) PMID:14681479
- Ddx3x: (TS21, RNA in situ) PMID:8948440; (TS22, RNA in situ) PMID:14681479
- Vamp2: (TS22, RNA in situ) PMID:14681479
- Rbm11: (TS22, RNA in situ) PMID:14681479
- Serpine2: (TS19, RNA in situ) PMID:8306878; (TS20, RNA in situ) PMID:8306878
- Kif11: (TS22, RNA in situ) PMID:14681479
- Il10rb: (TS22, RNA in situ) PMID:14681479
- Mdk: (TS22, RNA in situ) PMID:14681479
- Ttc3: (TS22, RNA in situ) PMID:14681479
- Zbtb18: (TS22, RNA in situ) PMID:14681479
- Chrng: (TS18, RT-PCR) PMID:12012784
- Sdha (succinate dehydrogenase complex, subunit A, flavoprotein (Fp)): (TS22, RNA in situ) PMID:14681479
- Itga4: (TS22, RNA in situ) PMID:14681479
- Ddah2: (TS22, RNA in situ) PMID:14681479
- Mybbp1a: (TS22, RNA in situ) PMID:14681479
- Mcm5: (TS22, RNA in situ) PMID:14681479
- Zeb2: (TS21, RNA in situ) PMID:15006694; (TS25, RNA in situ) PMID:15006694; 2 more
- Asb4: (TS22, RNA in situ) PMID:14681479
- Ext1: (TS22, RNA in situ) PMID:14681479
- Pgam1: (TS22, RNA in situ) PMID:14681479
- Tac1: (TS22, RNA in situ) PMID:17953485; (TS22, RNA in situ) PMID:14681479
- Hars1 (histidyl-tRNA synthetase 1): (TS22, RNA in situ) PMID:14681479
- Fabp3: (TS22, RNA in situ) PMID:14681479
- Dlst: (TS22, RNA in situ) PMID:14681479
- Lsamp: (TS22, RNA in situ) PMID:14681479; (TS20, RNA in situ) PMID:39349721
- Mif: (TS22, RNA in situ) PMID:14681479
- Smo: (TS21, RT-PCR) PMID:21859383; (TS22, western) PMID:21859383; 15 more
- Man1a2: (TS22, RNA in situ) PMID:14681479
- Ank1: (TS20, RNA in situ) PMID:20142475
- Itsn1: (TS22, RNA in situ) PMID:14681479
- Kcnj6: (TS22, RNA in situ) PMID:17953485; (TS22, RNA in situ) PMID:14681479
- Adcy7: (TS22, RNA in situ) PMID:14681479
- D16Ertd472e: (TS22, RNA in situ) PMID:14681479
- Prim2: (TS22, RNA in situ) PMID:14681479
- Eps8l3: (TS22, RNA in situ) PMID:14681479
- Lzts3: (TS19, RNA in situ) PMID:21949185; (TS20, RNA in situ) PMID:21949185
- Zbtb20: (TS22, RNA in situ) PMID:14681479; (TS22, RNA in situ) PMID:17953485
- Foxm1: (TS22, RNA in situ) PMID:14681479
- Dusp9: (TS22, RNA in situ) PMID:14681479
- Med14: (TS22, RNA in situ) PMID:14681479
- Hnf4a: (TS22, RNA in situ) PMID:14681479
- Dtx1: (TS22, RNA in situ) PMID:14681479; (TS22, RNA in situ) PMID:17953485
- Stk26: (TS22, RNA in situ) PMID:14681479
- Aspa: (TS22, RNA in situ) PMID:14681479
- Plk2 (polo like kinase 2): (TS22, RNA in situ) PMID:14681479
- Plcb3: (TS22, RNA in situ) PMID:14681479
- Ca8: (TS22, RNA in situ) PMID:14681479
- Slc19a1: (TS22, RNA in situ) PMID:14681479
- Ooep: (TS22, RNA in situ) PMID:14681479
- Kremen1: (TS22, RNA in situ) PMID:14681479
- Cyp26b1: (TS21, RNA in situ) PMID:41253813; (TS22, RNA in situ) PMID:14681479; 1 more
- Calb2 (calbindin 2): (TS22, RNA in situ) PMID:14681479; (TS22, RNA in situ) PMID:17953485
- Chat (choline O-acetyltransferase): (TS22, RNA in situ) PMID:14681479
- Spi1 (Spi-1 proto-oncogene): (TS22, RNA in situ) PMID:14681479
- Dazap1: (TS22, RNA in situ) PMID:14681479
- Cemip2 (cell migration inducing hyaluronidase 2): (TS22, RNA in situ) PMID:14681479; (TS22, RNA in situ) PMID:17953485
- Notch3: (TS22, RNA in situ) PMID:14681479
- Scaf4: (TS22, RNA in situ) PMID:14681479
- Pdgfra: (TS22, RNA in situ) PMID:14681479
- Enc1: (TS22, RNA in situ) PMID:14681479
- Nrtn: (TS22, RNA in situ) PMID:14681479
- Pgrmc1: (TS22, RNA in situ) PMID:14681479
- Tgtp1: (TS22, RNA in situ) PMID:14681479
- Gata3: (TS22, RNA in situ) PMID:14681479
- Hk2: (TS22, RNA in situ) PMID:14681479
- Fgf9: (TS22, RNA in situ) PMID:14681479
- Rad21: (TS22, RNA in situ) PMID:14681479
- Ca10: (TS22, RNA in situ) PMID:14681479
- Tcf12: (TS22, RNA in situ) PMID:14681479
- Pax7: (TS22, RNA in situ) PMID:17953485; (TS22, RNA in situ) PMID:14681479; 1 more
- Gpd2: (TS22, RNA in situ) PMID:14681479
- Dld: (TS22, RNA in situ) PMID:14681479
- Hnrnpdl: (TS22, RNA in situ) PMID:14681479
- Scg2: (TS22, RNA in situ) PMID:14681479
- Ldha: (TS22, RNA in situ) PMID:14681479
- Irx2: (TS22, RNA in situ) PMID:14681479
- Gfap: (TS22, RNA in situ) PMID:14681479
- Lpar4: (TS20, RNA in situ) PMID:18924241
- Fhl1: (TS22, RNA in situ) PMID:14681479
- Cfdp1: (TS27, western) PMID:10415329
- Cdc14a: (TS22, RNA in situ) PMID:14681479
- Runx3 (runt related transcription factor 3): (TS20, RNA in situ) PMID:41253813; (TS22, RNA in situ) PMID:14681479
- Siah1b: (TS22, RNA in situ) PMID:14681479
- Cdh2: (TS22, RNA in situ) PMID:14681479; (TS21, RNA in situ) PMID:29524576
- Ror1: (TS22, RNA in situ) PMID:14681479
- Mageh1: (TS22, RNA in situ) PMID:14681479
- S1pr2 (sphingosine-1-phosphate receptor 2): (TS20, RNA in situ) PMID:18924241
- Uncx: (TS22, RNA in situ) PMID:14681479
- Mupc: (TS22, RNA in situ) PMID:14681479
- Fgfr4: (TS22, RNA in situ) PMID:14681479
- Srgap3: (TS22, RNA in situ) PMID:14681479
- Ca12: (TS22, RNA in situ) PMID:14681479
- Bckdha: (TS22, RNA in situ) PMID:14681479
- Cyp51: (TS22, RNA in situ) PMID:14681479
- Rbm4: (TS22, RNA in situ) PMID:14681479
- Wnt11: (TS22, RNA in situ) PMID:14681479; (TS18, RNA in situ) PMID:33141892
- Fgf11: (TS22, RNA in situ) PMID:14681479
- Cbx1: (TS22, RNA in situ) PMID:14681479
- Grik1: (TS22, RNA in situ) PMID:14681479
- Fkbp3: (TS22, RNA in situ) PMID:14681479
- Gatm: (TS22, RNA in situ) PMID:14681479
- Hmox1: (TS22, RNA in situ) PMID:14681479
- Gucy1b1: (TS22, RNA in situ) PMID:14681479
- Lmo2: (TS22, RNA in situ) PMID:14681479
- Odc1 (ornithine decarboxylase, structural 1): (TS22, RNA in situ) PMID:14681479
- Clu: (TS22, RNA in situ) PMID:14681479
- Copg1: (TS22, RNA in situ) PMID:14681479
- Sfrp1: (TS22, RNA in situ) PMID:14681479
- Lrp6: (TS22, RNA in situ) PMID:14681479
- Rsph1 (radial spoke head 1 homolog (Chlamydomonas)): (TS22, RNA in situ) PMID:14681479
- Cdca7: (TS22, RNA in situ) PMID:14681479
- Fgf8: (TS22, RNA in situ) PMID:14681479; (TS17, RNA in situ) PMID:23935987; 1 more
- Igf2: (TS22, RNA in situ) PMID:14681479
- Cerk: (TS22, RNA in situ) PMID:14681479
- Penk: (TS22, RNA in situ) PMID:14681479
- Adcy3: (TS22, RNA in situ) PMID:14681479
- Sik1: (TS22, RNA in situ) PMID:14681479
- Efna3: (TS22, RNA in situ) PMID:14681479
- Pcdha: (TS22, RNA in situ) PMID:14681479
- Adcy6 (adenylate cyclase 6): (TS22, RNA in situ) PMID:14681479
- Cnot1 (CCR4-NOT transcription complex, subunit 1): (TS22, RNA in situ) PMID:14681479
- Mccc1: (TS22, RNA in situ) PMID:14681479
- Thrsp: (TS22, RNA in situ) PMID:14681479
- Gins1: (TS22, RNA in situ) PMID:14681479
- Gbp2: (TS22, RNA in situ) PMID:14681479
- Mgp: (TS22, RNA in situ) PMID:14681479
- Bhlhe22: (TS22, RNA in situ) PMID:14681479
- Nos1: (TS22, RNA in situ) PMID:14681479
- Nr0b1: (TS22, RNA in situ) PMID:14681479
- Fgf12: (TS22, RNA in situ) PMID:14681479
- Hic1: (TS19, knock-in reporter) PMID:21309068; (TS20, knock-in reporter) PMID:21309068
- Tgfbr1: (TS22, RNA in situ) PMID:14681479
- Foxd3: (TS22, RNA in situ) PMID:14681479
- Hagh (hydroxyacyl glutathione hydrolase): (TS22, RNA in situ) PMID:14681479
- Ndufs1: (TS22, RNA in situ) PMID:14681479
- S1pr1: (TS20, RNA in situ) PMID:18924241
- Mcm7: (TS22, RNA in situ) PMID:14681479
- Hepacam: (TS22, RNA in situ) PMID:17953485; (TS22, RNA in situ) PMID:14681479
- Pnck: (TS22, RNA in situ) PMID:14681479; (TS22, RNA in situ) PMID:17953485
- Wif1: (TS22, RNA in situ) PMID:14681479
- Myog: (TS19, RNA in situ) PMID:9808779
- Agpat3: (TS22, RNA in situ) PMID:14681479
- Galk2: (TS22, RNA in situ) PMID:14681479
- Gstm2 (glutathione S-transferase, mu 2): (TS22, RNA in situ) PMID:14681479
- Lhx4: (TS22, RNA in situ) PMID:14681479
- Cask: (TS22, RNA in situ) PMID:14681479
- Map2k1 (mitogen-activated protein kinase kinase 1): (TS22, RNA in situ) PMID:14681479
- Lig1: (TS22, RNA in situ) PMID:14681479
- Ca2: (TS22, RNA in situ) PMID:14681479
- Adk: (TS22, RNA in situ) PMID:14681479
- Sem1: (TS22, RNA in situ) PMID:14681479
- Arx: (TS22, RNA in situ) PMID:17953485; (TS22, RNA in situ) PMID:14681479
- Msto1: (TS22, RNA in situ) PMID:14681479
- Fam114a2: (TS22, RNA in situ) PMID:14681479
- Akr1a1: (TS22, RNA in situ) PMID:14681479
- Art5: (TS22, RNA in situ) PMID:14681479
- Tmod3: (TS22, RNA in situ) PMID:14681479
- Chrd: (TS22, RNA in situ) PMID:14681479
- Nr5a1: (TS22, RNA in situ) PMID:14681479
- Phc1: (TS22, RNA in situ) PMID:14681479
- Tmpo: (TS22, RNA in situ) PMID:14681479
- Hspb8: (TS19, RNA in situ) PMID:22213583; (TS22, RNA in situ) PMID:14681479
- Foxd1 (forkhead box D1): (TS22, RNA in situ) PMID:14681479
- Hmga2: (TS21, immunohistochemistry) PMID:30654938; (TS22, immunohistochemistry) PMID:30654938
- Myh3: (TS19, RNA in situ) PMID:9808779
- Col18a1: (TS22, RNA in situ) PMID:14681479
- Ptch1: (TS19, RNA in situ) PMID:19732765; (TS15, RT-PCR) PMID:23872235
- Runx1: (TS22, RNA in situ) PMID:14681479
- Trp53bp2: (TS22, RNA in situ) PMID:14681479
- Akr1b1 (aldo-keto reductase family 1 member B): (TS22, RNA in situ) PMID:14681479
- Abcc5: (TS22, RNA in situ) PMID:14681479
- Art1: (TS22, RNA in situ) PMID:14681479
